CD8 T cells, NA
Homo sapiens, singleCellBase

Subtypes: CD8 iels; CD8 IL17 cells; CD8 lp; CD8; CD8+T-cells
Papers: Intra-and Inter-cellular Rewiring of Human Colon during Uicerative Colitis | Measles Virus Infects and Programs MAIT Cells for Apoptosis | ILoReg:a tool for high-resolution cell population identification from single-cell RNA-seq data
Tissue: NA

Markers, PMID 31348891 (42):
AC017104.6 AC092580.4 CA10 CCL5 CD160 CD244 CD3D CD52 CD7 CD9 CLIC3 CTSW FASLG FBXO2 GNLY GZMA GZMB HOPX IL32 KIR3DL2 KLRC2 KLRD1 KRT81 KRT86 NCR2
NKG7 PLEKHF1 PRF1 RP11-47L3.1 RPS18 RPS19 SH2D1B TMIGD2 TMSB4X TOGARAM2 TRDC TRGC1 TRGC2 TXK XCL1 XCL2 ZNF683

Markers, PMID 31348891 (43):
LTB, GZMA, IL22, CD40LG, LCK, ACTB, TRAC, ARHGDIB, PDCD1, B3GALT2, IL12RB1, SPOCK2, CCL20, LRRN3, GPR34, CORO1A, TSPAN5, TNFRSF25, HCST, CD3G, CD6, CD52, IL26, CD3D, CD70,
S100A4, CXCR6, CD3E, CD2, IL17A, JAML, CD5, CA10, AC092580.4, SLAMF1, TMIGD2, TRBC2, IL4I1, LINC00892, C, IL32, KLRB1, CD69

Markers, PMID 31348891 (44):
- SAMD3 (sterile alpha motif domain containing 3)
- JAKMIP1 (janus kinase and microtubule interacting protein 1)
- DUSP2 (dual specificity phosphatase 2)
- CXCR4 (C-X-C motif chemokine receptor 4)
- RPL13 (ribosomal protein L13)
- TNFSF9 (TNF superfamily member 9)
- ARHGDIB (Rho GDP dissociation inhibitor beta)
- SH2D1A (SH2 domain containing 1A)
- CD3E (CD3 epsilon subunit of T-cell receptor complex)
- TRAC (T cell receptor alpha constant)
- IFNG (interferon gamma)
- RPS2 (ribosomal protein S2)
- FCRL6 (Fc receptor like 6)
- GZMB (granzyme B)
- B2M (beta-2-microglobulin)
- CRTAM (cytotoxic and regulatory T cell molecule)
- CD52 (CD52 molecule)
- EOMES (eomesodermin)
- GZMH (granzyme H)
- CCL5 (C-C motif chemokine ligand 5)
- GZMA (granzyme A)
- DTHD1 (death domain containing 1)
- TBXT (T-box transcription factor T)
- PRF1 (perforin 1)
- RP11-291B21.2
- IL32 (interleukin 32)
- CTSW (cathepsin W)
- NKG7 (natural killer cell granule protein 7)
- CD8A (CD8 subunit alpha)
- RPS27 (ribosomal protein S27)
- ZNF683 (zinc finger protein 683)
- CCR5 (C-C motif chemokine receptor 5)
- TMSB4X (thymosin beta 4 X-linked)
- AC131056.3
- XCL1 (X-C motif chemokine ligand 1)
- CD2 (CD2 molecule)
- CD3D (CD3 delta subunit of T-cell receptor complex)
- RPS19 (ribosomal protein S19)
- TRBC2 (T cell receptor beta constant 2)
- CST7 (cystatin F)
- CCL4 (C-C motif chemokine ligand 4)
- GZMK (granzyme K)
- CD8B (CD8 subunit beta)
- RPL10 (ribosomal protein L10)

Markers, PMID 31348891 (45):
- B2M (beta-2-microglobulin)
- CCL5 (C-C motif chemokine ligand 5)
- CD160 (CD160 molecule)
- CD244 (CD244 molecule)
- CD3D (CD3 delta subunit of T-cell receptor complex)
- CD3E (CD3 epsilon subunit of T-cell receptor complex)
- CD52 (CD52 molecule)
- CD7 (CD7 molecule)
- CD8A (CD8 subunit alpha)
- CD8B (CD8 subunit beta)
- CRTAM (cytotoxic and regulatory T cell molecule)
- CTSW (cathepsin W)
- FASLG (Fas ligand)
- FCRL6 (Fc receptor like 6)
- GZMA (granzyme A)
- GZMB (granzyme B)
- GZMH (granzyme H)
- GZMK (granzyme K)
- HOPX (HOP homeobox)
- IL32 (interleukin 32)
- K
- KIR3DL2 (killer cell immunoglobulin like receptor, three Ig domains and long cytoplasmic tail 2)
- KLRC2 (killer cell lectin like receptor C2)
- KLRC4 (killer cell lectin like receptor C4)
- KLRD1 (killer cell lectin like receptor D1)
- NCR1 (natural cytotoxicity triggering receptor 1)
- NCR2 (natural cytotoxicity triggering receptor 2)
- NKG7 (natural killer cell granule protein 7)
- PRF1 (perforin 1)
- RP11-291B21.2
- RPL10 (ribosomal protein L10)
- RPS19 (ribosomal protein S19)
- RPS2 (ribosomal protein S2)
- TBX21 (T-box transcription factor 21)
- TMIGD2 (transmembrane and immunoglobulin domain containing 2)
- TMSB4X (thymosin beta 4 X-linked)
- TOGARAM2 (TOG array regulator of axonemal microtubules 2)
- TPRG1 (tumor protein p63 regulated 1)
- TRBC2 (T cell receptor beta constant 2)
- TRDC (T cell receptor delta constant)
- TRGC1 (T cell receptor gamma constant 1)
- TRGC2 (T cell receptor gamma constant 2)
- XCL1 (X-C motif chemokine ligand 1)
- XCL2 (X-C motif chemokine ligand 2)
- ZNF683 (zinc finger protein 683)

Markers, PMID 32623457 (2):
- CD8B (CD8 subunit beta)
- CD8A (CD8 subunit alpha)

Markers, PMID 33151294 (1):
CD8B
